Organism: Homo sapiens
Source: DSigDB
Evidence: PubChem bioassay activity

Targets (1):
- CYP3A4 (cytochrome P450 family 3 subfamily A member 4): Potency 5.0119 uM

Compound: MORICIZINE
